GO term: triacylglycerol lipase activity
Species: Gallus gallus
Database: Gene Ontology annotations
Description: Catalysis of the reaction: a triacylglycerol + H2O = a diacylglycerol + a fatty acid + H+.
Identifier: GO:0004806
Synonyms: TAG activity; triglyceride lipase activity
Parent terms: is a lipase activity; is a carboxylic ester hydrolase activity
Child terms with annotated genes: lipoprotein lipase activity (7)
Aspect: molecular function
Evidence codes: IBA biological aspect of ancestor; IEA electronic annotation; ISS sequence or structural similarity

Genes annotated directly (3):
- DDHD2 (DDHD domain containing 2): enables, IBA; IEA
- LIPE (lipase E, hormone sensitive type): enables, IBA
- LPL (lipoprotein lipase): enables, ISS; IEA

Genes annotated directly: enables, IEA (7):
LIPC, LIPG, LOC771362, PLB1, PNLIPRP1, PNLIPRP3, PNPLA3

Genes annotated directly: enables, IEA; IBA (4):
CEL, DAGLB, PNPLA2, PNPLA4

Further genes annotated to more specific terms (1):
- DAGLA (diacylglycerol lipase alpha)
